Organism: Aspergillus nidulans FGSC A4
Source: Gene Ontology annotations
Aspect: molecular function
Evidence codes: IBA biological aspect of ancestor; IEA electronic annotation

Genes annotated directly (1):
- ANIA_00700: enables, IEA

Genes annotated directly: enables, IBA; IEA (5):
- ANIA_08374
- optB
- optF
- ANIA_07702
- ANIA_06452

Further genes annotated to more specific terms (4):
ANIA_01073, ANIA_03408, ANIA_08903, ANIA_08915

GO term: oligopeptide transmembrane transporter activity
Enables the transfer of oligopeptides from one side of a membrane to the other. Oligopeptides are molecules that contain a small number (2 to 20) of amino-acid residues connected by peptide linkages.
Identifier: GO:0035673
Parent terms: is a transmembrane transporter activity
Child terms with annotated genes: tripeptide transmembrane transporter activity (1); dipeptide transmembrane transporter activity (4)
